# neuron projection retraction

Organism: Homo sapiens
Source: Gene Ontology annotations
Aspect: biological process
Evidence codes: IEA electronic annotation; ISS sequence or structural similarity

The organization process which results in the disassembly (either partial or complete) of constituent parts of a neuron projection. A neuron projection is a prolongation or process extending from a nerve cell, e.g. an axon or dendrite.

Genes annotated directly (2):
- EPHB2 (EPH receptor B2): involved in, IEA; ISS PMID:11585923
- ADCY10 (adenylate cyclase 10): involved in, IEA

Identifier: GO:0106028
Synonyms: neuron projection disassembly
Parent terms: is a neuron projection organization
